Set: ARID4B
Species: Homo sapiens
Database: Harmonizome dataset Pathway Commons Protein-Protein Interactions
Description: AT rich interactive domain 4B (RBP1-like). This gene encodes a protein with sequence similarity to retinoblastoma-binding protein-1. The encoded protein is a subunit of the histone deacetylase-dependant SIN3A transcriptional corepressor complex, which functions in diverse cellular processes including proliferation, differentiation, apoptosis, oncogenesis, and cell fate determination. The gene product is recognized by IgG antibody isolated from a breast cancer patient and appears to be a molecular marker associated with a broad range of human malignancies. Alternate transcriptional splice variants encoding different isoforms have been characterized. [provided by RefSeq, Jul 2008] (NCBI Entrez Gene Database, 51742)
Link: http://www.ncbi.nlm.nih.gov/gene/51742
Set type: interacting protein
Association: protein-protein associations from low-throughput or high-throughput protein-protein interaction data
Measurement: association by data aggregation

Genes (440):
ABCA1 ABCA9 ABCB1 ABRA ACACA ACACB ACADM ACTC1 ACTL6A ADAMTS20 ADH5 ADNP AGK AGPAT1 AHNAK AHNAK2 AIFM2 AJAP1 ALPK3 ANLN AP4B1 APPL1 ARFGAP1 ARG1 ARID4A
ARID5B ATM ATP5F1C ATP5PO ATP6V1D BAHCC1 BBX BCL11A BCL11B BEND3 BICRA BPTF BRD10 BRMS1 BRMS1L BRWD1 BUB1 C4A CACNA1G CALCOCO2 CALD1 CAVIN3 CBFB CCM2L CDC26
CDC42EP1 CDK2AP1 CDK5RAP2 CDV3 CDYL CENPV CEP170 CEP55 CFAP91 CFL1 CHAF1B CHD3 CHD4 CKAP4 CLEC11A CLSTN1 CNOT11 CNOT4 CNTN5 CPSF2 CROCC CSF1 CSMD2 CSNK2A1 CSNK2B
CTBP1 CTNNB1 CTR9 CYBA CYP2U1 DACT1 DDX24 DDX47 DDX51 DENND3 DENND6B DHX58 DIP2B DIRAS2 DNAH8 DNAJA1 DNAJB12 DNTTIP1 DPM1 DUSP15 DYNC1LI1 DYNLRB1 E2F1 EHHADH EHMT2
ELFN1 EMSY EP400 EPC1 ERBIN ERP44 ESD ETS1 ETV3 ETV6 EXOSC1 FAF2 FAM117B FANCM FASTKD1 FERMT3 FLNA FN1 FOSL2 FOXC2 FRMD6 FRMPD4 FZD10 FZR1 GABRR1
GATAD1 GATAD2A GATAD2B GEMIN5 GFPT1 GPR158 GSE1 GSK3B GTF3C4 H1-1 H2AB1 H2AC1 H2AC12 H2AC13 H2AC14 H2AC19 H2AC20 H2AC21 H2AC25 H2AC4 H2AC6 H2AC7 H2AX H2AZ1 H2BC1
H2BC11 H2BC12 H2BC12L H2BC13 H2BC14 H2BC15 H2BC17 H2BC18 H2BC21 H2BC26 H2BC3 H2BC5 H2BC7 H2BC9 H3-3A H3C15 H3C2 H4C6 HADHB HCFC2 HDAC1 HDAC2 HDIP1 HIRA HK1
HMG20A HMG20B HNRNPC HOXA10 HOXB5 HSD17B4 HSPB1 IDH2 IGF2BP2 IKZF1 IKZF2 IL16 IL1B IMMT ING1 ING2 INSM1 IPO5 ITGAL JUN KALRN KANK2 KARS1 KCNG3 KDM1A
KDM5A KIAA0319 KIF12 KIF20B KLF10 KMT2A KPNA1 KPNA3 KPNA4 KPNA6 LBX2 LCN12 LGALS1 LGALS7B LIMS1 LOX LRP1B LUZP1 MAGEB10 MAGI1 MAP1A MAP3K1 MAP3K5 MAP3K7 MAP7D1
MAST4 MATN4 MAX MBD2 MBD3 MCF2L2 MCM4 MCTP2 MED12L MFHAS1 MIB1 MIDEAS MIER1 MIER2 MIER3 MRGBP MRPL14 MRTFA MTA1 MTA2 MTA3 MTRF1 MUC3A MUC5AC MYC
MYO18A MYO1D NAIP NARS1 NAV3 NCOR1 NCOR2 NFIL3 NOMO2 NPC1L1 NPR1 NPTX2 NRDC NUP98 OBSCN OPHN1 OTUD4 PADI2 PALD1 PCBP2 PDHA2 PDLIM4 PDS5B PFDN2 PFDN5
PFDN6 PGD PHF12 PHF20 PHF21A PHF6 PITX2 PKM PLA2G4A PLEKHH1 PLOD2 PML POLG POLR3A POP4 PPA2 PPIP5K2 PPP2R3B PREX2 PRG4 PRKAR1B PRR11 PRRC2A PSMA3 PSMC1
PSMD2 PTBP1 PWWP2A QPCTL RAB11FIP5 RAD50 RAG1 RALGAPA1 RANBP2 RB1 RBBP4 RBBP7 RBFA RBFOX2 RBM10 RBM39 RCOR1 RCOR2 RCOR3 RERE RFX7 RIMS2 RPL26L1 RPP30 RPRD2
RPS16 RPS2 RPS21 RPS27L RREB1 RRM1 RRP1B RUNX1 RUNX2 SACS SAMD9L SAP130 SAP30 SAP30L SBNO2 SDF4 SDHA SEC11C SERPINH1 SETX SGO2 SH3RF1 SHANK2 SHE SIN3A
SIN3B SINHCAF SIPA1L3 SIRT1 SLC25A10 SMARCA5 SMC6 SMTN SMYD4 SNRNP70 SNRPD2 SNRPF SNX19 SPATA31H1 SQOR SRRM2 ST6GALNAC6 SUCLG1 SUCLG2 SUDS3 SUMO2 SYNE1 TAF1 TAF2 TBL1XR1
TBL2 TDG TENM2 TEX2 TMEM131L TMPRSS11A TNFRSF18 TNPO1 TNR TNRC18 TNS2 TPH1 TPP1 TRABD2A TRAK1 TRAP1 TRERF1 TRMT61A TRPM1 TRRAP TUBA4A TUBB3 TUBB6 TUFM TXN
TXNDC5 UBA1 UBA52 UBC UBTF UQCRFS1 USP10 USP36 USP48 VBP1 WDFY3 WDR5 WIPF1 XKRX XYLT1 YAF2 ZBTB18 ZBTB2 ZBTB40 ZC3H18 ZC3H7B ZFHX3 ZMYM2 ZMYM3 ZMYND8
ZNF106 ZNF217 ZNF354B ZNF512B ZNF516 ZNF521 ZNF541 ZNF586 ZNF592 ZNF609 ZNF687 ZNF703 ZNF740 ZNF827 ZZEF1
